# nilutamide

Organism: Homo sapiens
Source: DSigDB
Evidence: text mining of abstracts

Genes named with it (1):
- AKR1B1 (aldo-keto reductase family 1 member B): PMID 24686741, 22172556, 23301637, 21134350, 20416296, 20194727
